# axon trajectory variant

Organism: Caenorhabditis elegans
Source: WormBase phenotype annotations

Animals display variations in the directed path taken by the axon compared to the path the nerve fiber follows in the nervous system in control animals.

Genes whose perturbation gives this phenotype (40):
- sax-7 (Fibronectin type-III domain-containing protein;Neuroglian): (allele) WBPaper00031671
- mec-1 (BPTI/Kunitz inhibitor domain-containing protein;CRE-MEC-1 protein;Papilin): (allele) WBPaper00031671
- unc-23 (BAG domain-containing protein): (allele) WBPaper00031671
- unc-112 (Protein unc-112): (allele) WBPaper00031671
- sax-3 (Protein sax-3): (allele) WBPaper00031671
- unc-115 (Actin-binding lim zn-finger protein limatin involved in axon guidance): (allele) WBPaper00031671
- pst-1 (Adenosine 3'-phospho 5'-phosphosulfate transporter 1): (allele) WBPaper00035477
- C25D7.19: (allele) WBPaper00001105; (allele) WBPaper00031671
- unc-5 (Netrin receptor unc-5): (allele) WBPaper00031671
- pha-2 (Homeobox protein HEX homolog pha-2): (allele) WBPaper00031671
- unc-61 (Septin;Septin-type G domain-containing protein): (allele) WBPaper00031671
- unc-129 (BMP-like protein unc-129): (allele) WBPaper00031671
- rpm-1 (E3 ubiquitin-protein ligase rpm-1): (allele) WBPaper00036408
- C01G10.20: (allele) WBPaper00001105; (allele) WBPaper00031671
- vab-1 (Ephrin receptor 1): (allele) WBPaper00031671
- unc-51 (Serine/threonine-protein kinase unc-51): (allele) WBPaper00001105
- egl-46 (Transcription factor egl-46): (allele) WBPaper00001105
- egl-44 (TEA domain-containing protein;Transcription enhancer factor-like protein egl-44): (allele) WBPaper00001105
- unc-69 (Short coiled-coil protein;Short coiled-coil protein homolog): (allele) WBPaper00031671
- syg-1 (Ig-like domain-containing protein;Synaptogenesis protein syg-1): (allele) WBPaper00031671
- unc-76 (MitMem_reg domain-containing protein;UNC-76): (allele) WBPaper00001105; (allele) WBPaper00031671
- unc-119 (Protein unc-119): (allele) WBPaper00031671
- slt-1 (Slit homolog 1 protein): (allele) WBPaper00031671
- C01G10.21: (allele) WBPaper00001105
- adn-1: (allele) WB:WBVar00241510
- unc-33 (Amidohydrolase-related domain-containing protein;Protein unc-33): (allele) WBPaper00001105
- kal-1 (WAP-type 'four-disulfide core): (allele) WBPaper00031671
- uev-3 (UBC core domain-containing protein;Ubiquitin-conjugating enzyme E2 ): (allele) WBPaper00036408
- mod-5 (Transporter): (allele) WBPaper00031671
- unc-6 (Netrin unc-6): (allele) WBPaper00001105; (allele) WBPaper00031671
- unc-52 (Basement membrane proteoglycan;Basement membrane-specific heparan sulfate proteoglycan core protein;Ig-like domain-containing protein): (allele) WBPaper00031671
- unc-101 (AP-1 complex subunit mu-1-I;MHD domain-containing protein): (allele) WBPaper00031671
- unc-68 (Ryanodine receptor): (allele) WBPaper00031671
- unc-71 (Disintegrin and metalloproteinase domain-containing protein unc-71): (allele) WBPaper00001105
- sdn-1 (Syndecan;putative syndecan): (allele) WBPaper00031671
- ten-1 (EGF-like domain-containing protein;Teneurin-1;Tox-GHH domain-containing protein): (allele) WBPaper00031671
- unc-14 (RUN domain-containing protein): (allele) WBPaper00031671
- unc-73 (CRAL-TRIO domain-containing protein;DH domain-containing protein;Rho guanine nucleotide exchange factor 26;Triple functional domain protein): (allele) WBPaper00001105
- unc-40 (Netrin receptor unc-40): (allele) WBPaper00001105
- unc-34 (VASP tetramerization domain-containing protein;VASP_tetra domain-containing protein;WH1 domain-containing protein): (allele) WBPaper00031671

Further genes annotated to more specific terms (127):
asd-2, B0041.5, B0041.8, btb-4, bub-1, C03E10.3, C09D4.1, C17F3.1, C37A5.11, C38C10.3, C48E7.7, capg-1, cdk-8, ced-1, ceh-13, ceh-99, cepr-104.1, chtb-1, cic-1, ckr-1, cnd-1, coq-1, cpn-1, cua-1, cup-2,
D2007.2, delm-2, dex-1, dhs-9, dpy-22, dpy-27, dsbn-1, eak-6, eif-3.H, elpc-1, elpc-3, epg-8, F26B1.8, F26E4.5, F34H10.1, F44E2.4, F47B3.1, F47B3.6, F47G4.14, F54D8.6, F54H12.2, fbxb-93, golg-4, grl-22, ham-3,
hmg-3, hmr-1, hse-5, hst-2, hst-6, hum-5, ina-1, K06A4.15, klu-2, lbp-5, lem-3, let-355, let-49, let-526, lin-39, lin-59, lpd-3, mab-20, madd-2, mdt-10, mdt-15, mdt-18, mdt-21, mdt-8, nas-5,
nmy-2, pde-6, pqn-20, pry-1, rax-4, rga-8, rnp-6, rpl-17, rpom-1, set-25, slc-25A42, smd-1, spon-1, srf-4, srf-8, srf-9, strd-1, sur-2, syx-16, T04C9.2, T08B2.12, T15D6.9, T24D1.3, T28A8.3, tbx-9,
tkr-1, trpp-8, unc-116, unc-13, unc-130, unc-50, unc-62, unc-64, unc-70, unc-95, W03A5.1, W03D8.8, wwp-1, Y105E8B.9, Y106G6A.4, Y106G6H.8, Y34D9A.3, Y37H9A.1, Y48G1C.8, Y55D5A.1, Y56A3A.2, Y62F5A.11, Y62F5A.12, ZC262.7, ZC581.9,
zfr-1, ZK973.8

Identifier: WBPhenotype:0000181
Parent terms: is a axon morphology variant
Child terms with annotated genes: commissure variant (136); commissure handedness defective (12)
